Organism: Homo sapiens
Source: miEAA, NPInter mature

microRNAs (1):
hsa-miR-106a-3p

microRNA set: RP11-362L22.1
